cell junction assembly
Macaca mulatta, Gene Ontology annotations

A cellular process that results in the aggregation, arrangement and bonding together of a set of components to form a cell junction.

Identifier: GO:0034329
Parent terms: is a cellular component assembly; is a cell junction organization
Child terms with annotated genes: cell-cell junction assembly (97); cell-substrate junction assembly (23); synapse assembly (68)
Aspect: biological process
Evidence codes: IEA electronic annotation

Genes annotated directly: involved in, IEA (11):
CAPZA1 CDC42 CDH1 CLDN19 CLDN3 GRHL2 MYO9A OPHN1 RHOA SH3BP1 VMP1

Further genes annotated to more specific terms (180):
ACTB ACTG1 ACTN1 ACTN2 ACTN3 ADGRF1 ADGRL3 BCR BDNF BSN C1QL2 C1QL3 CADM1 CBLN4 CD9 CDC45 CDH10 CDH11 CDH12 CDH13 CDH15 CDH17 CDH18 CDH19 CDH2
CDH20 CDH22 CDH24 CDH26 CDH3 CDH4 CDH5 CDH6 CDH7 CDH8 CDH9 CLDN1 CLDN10 CLDN11 CLDN14 CLDN15 CLDN16 CLDN18 CLDN20 CLDN22 CLDN23 CLDN24 CLDN25 CLDN4 CLDN6
CLDN7 CLDN8 CLSTN2 CNTN5 CNTNAP1 CORO2B CRK CSMD2 CTNNB1 CTTN DAG1 DLG1 DSG2 DSG3 DVL1 ECT2 EFHC2 EGFLAM ERBB4 ESAM F6PXT8 F6Z8S4 FBF1 FBXO45 FERMT2
FLCN FLOT1 FLRT3 FN1 FRMPD2 FSCN1 GABRA1 GABRA2 GABRA3 GABRA4 GABRA5 GABRA6 GABRB2 GABRB3 GABRE GABRG1 GABRG2 GABRG3 GJA5 GJB2 GJB6 GJC1 GJD3 GRID2 HAPLN4
HIPK1 ILDR1 ITGB4 JAM3 JUP KIRREL3 LAMC1 LGI2 LRP4 LRRC4 LSR MARVELD2 MARVELD3 MPDZ MPP7 NLGN1 NLGN2 NLGN3 NLGN4X NLGN4Y NPAS4 NPHS1 NR1H4 NRXN1 NRXN2
NRXN3 NTNG2 OCEL1 OCLN PAK2 PATJ PCDH17 PCLO PEAK1 PECAM1 PIP5K1A PKN2 PKP1 PKP2 PKP3 PKP4 PLEC PLXNA1 PLXNA2 PLXNA3 PLXNA4 PLXNB1 PLXNB2 PLXNC1 PLXND1
POF1B PRKCA PTPRD PTPRK PTPRO RAB13 RAMP2 RCC2 RELN RHOD SDK1 SDK2 SHANK3 SMAD7 SRC SRGAP2 TAOK2 TBCD THSD1 THY1 TLN1 TLN2 TRPV4 UGT8 VCL
VSIG10 WDR1 WHAMM ZDHHC12 ZDHHC2
